# Oxidoreductase Activity, Acting on the CH-NH Group of Donors, NAD or NADP as Acceptor (GO:0016646)

Organism: Homo sapiens
Source: Enrichr library GO Molecular Function 2026
Set type: genes annotated to a Gene Ontology molecular function
Resource: http://www.geneontology.org/

Genes (15):
- AASS (aminoadipate-semialdehyde synthase)
- ALDH1L1 (aldehyde dehydrogenase 1 family member L1)
- ALDH1L2 (aldehyde dehydrogenase 1 family member L2)
- CRYM (crystallin mu)
- DHFR (dihydrofolate reductase)
- DHFR2 (dihydrofolate reductase 2)
- MTHFD1 (methylenetetrahydrofolate dehydrogenase, cyclohydrolase and formyltetrahydrofolate synthetase 1)
- MTHFD2 (methylenetetrahydrofolate dehydrogenase (NADP+ dependent) 2, methenyltetrahydrofolate cyclohydrolase)
- MTHFD2L (methylenetetrahydrofolate dehydrogenase (NADP+ dependent) 2 like)
- MTHFR (methylenetetrahydrofolate reductase)
- NOXRED1 (NADP dependent oxidoreductase domain containing 1)
- PYCR1 (pyrroline-5-carboxylate reductase 1)
- PYCR2 (pyrroline-5-carboxylate reductase 2)
- PYCR3 (pyrroline-5-carboxylate reductase 3)
- QDPR (quinoid dihydropteridine reductase)
